Organism: Homo sapiens
Source: CellMarker 2.0
Tissue: Pancreas
Condition: Pancreatic Ductal Adenocarcinoma

Marker genes (2):
- MS4A2 (membrane spanning 4-domains A2): experiment (PMID 33986743)
- TPSAB1 (tryptase alpha/beta 1): experiment (PMID 33986743)

Cell type: Mast cell, Pancreas, Pancreatic Ductal Adenocarcinoma
Cell Ontology: CL:0000097
Papers: Identification, Validation, and Utilization of Immune Cells in Pancreatic Ductal Adenocarcinoma Based on Marker Genes. Frontiers in immunology 2021 (PMID 33986743)
